positive regulation of meiotic DNA double-strand break formation involved in reciprocal meiotic recombination
Candidozyma auris, Gene Ontology annotations

Any process that activates or increases the frequency, rate or extent of meiotic DNA double-strand break formation involved in reciprocal meiotic recombination.

Identifier: GO:1905263
Synonyms: up regulation of meiotic DNA double-strand break formation involved in reciprocal meiotic recombination; up-regulation of meiotic DNA double-strand break formation involved in reciprocal meiotic recombination; upregulation of meiotic DNA double-strand break formation involved in reciprocal meiotic recombination
Parent terms: is a positive regulation of meiotic DNA double-strand break formation; is a regulation of meiotic DNA double-strand break formation involved in reciprocal meiotic recombination
Regulates: positively regulates meiotic DNA double-strand break formation involved in reciprocal meiotic recombination
Aspect: biological process
Evidence codes: IEA electronic annotation

Genes annotated directly (1):
- B9J08_002497: acts upstream of or within, IEA
